Organism: Mus musculus
Source: Enrichr library miRTarBase 2017
Set type: experimentally supported targets of a microRNA
Resource: http://mirtarbase.mbc.nctu.edu.tw/

Genes (51):
- Acvr2a (activin receptor IIA)
- Akt3 (Akt serine/threonine kinase 3)
- Bace1 (beta-site APP cleaving enzyme 1)
- Bak1 (BCL2-antagonist/killer 1)
- Bbc3 (BCL2 binding component 3)
- Bcl2l11 (BCL2 like 11)
- Bicd1 (BICD cargo adaptor 1)
- Bmf (BCL2 modifying factor)
- C15ORF62
- C5ORF52
- Cav2 (caveolin 2)
- Cisd2 (CDGSH iron sulfur domain 2)
- Col1a1 (collagen, type I, alpha 1)
- Col1a2 (collagen, type I, alpha 2)
- Col2a1 (collagen, type II, alpha 1)
- Col3a1 (collagen, type III, alpha 1)
- Col4a1 (collagen, type IV, alpha 1)
- Col4a2 (collagen, type IV, alpha 2)
- Col4a3 (collagen, type IV, alpha 3)
- Col4a4 (collagen, type IV, alpha 4)
- Col4a5 (collagen, type IV, alpha 5)
- Col4a6 (collagen, type IV, alpha 6)
- Col5a3 (collagen, type V, alpha 3)
- Ctnnbip1 (catenin beta interacting protein 1)
- Dnmt3a (DNA methyltransferase 3A)
- Dnmt3b (DNA methyltransferase 3B)
- Dusp2 (dual specificity phosphatase 2)
- Eomes (eomesodermin)
- Eps15 (EGFR pathway substrate 15)
- Fbn1 (fibrillin 1)
- Hdac4 (histone deacetylase 4)
- Hif3a (hypoxia inducible factor 3, alpha subunit)
- Hycc2 (hyccin PI4KA lipid kinase complex subunit 2)
- Igf1 (insulin-like growth factor 1)
- Insig1 (insulin induced gene 1)
- Lactb2 (lactamase, beta 2)
- Mcl1 (myeloid cell leukemia sequence 1)
- Mrpl35 (mitochondrial ribosomal protein L35)
- Pigt (phosphatidylinositol glycan anchor biosynthesis, class T)
- Prr5l (proline rich 5 like)
- Rsad1 (radical S-adenosyl methionine domain containing 1)
- Scap (SREBF chaperone)
- Sirt1 (sirtuin 1)
- Sox2 (SRY (sex determining region Y)-box 2)
- Sparc (secreted acidic cysteine rich glycoprotein)
- Tbx21 (T-box 21)
- Tgfb3 (transforming growth factor, beta 3)
- Tnfaip3 (tumor necrosis factor, alpha-induced protein 3)
- Vegfa (vascular endothelial growth factor A)
- Zbtb5 (zinc finger and BTB domain containing 5)
- ZNF778

Set: mmu-miR-29b-3p
